Organism: Homo sapiens
Source: CellMarker 2.0
Tissue: Lung
Condition: Lung Adenocarcinoma

Marker genes (4):
- MYH11 (myosin heavy chain 11): experiment (PMID 34663877)
- ACTA2 (actin alpha 2, smooth muscle): experiment (PMID 34663877)
- PDGFRB (platelet derived growth factor receptor beta): experiment (PMID 34663877)
- MYLK (myosin light chain kinase): experiment (PMID 34663877)

Cell type: Smooth muscle cell, Lung, Lung Adenocarcinoma
Cell Ontology: CL:0000192
Papers: Single-cell RNA sequencing reveals distinct tumor microenvironmental patterns in lung adenocarcinoma. Oncogene 2021 (PMID 34663877)
